Organism: Homo sapiens
Source: Enrichr library PFOCR Pathways 2023
Set type: genes read from a pathway figure of a published paper
Resource: https://pfocr.wikipathways.org/

Genes (23):
BRCA1, ERCC1, GRB2, HMGB1, JAK2, MAL, MYD88, OGG1, POLB, RAD51, STAT1, STAT3, STAT4, TIRAP, TLR4, TLR7, TLR8, TLR9, TYMS, XPA, XRCC1, XRCC5, XRCC6

Gene list: PMC4107940 F1
Study: PMC4107940
